Gene list: Encephalomyelitis
Species: Homo sapiens
Database: Harmonizome dataset DISEASES Text-mining Gene-Disease Association Evidence Scores 2025
Description: A general term indicating inflammation of the BRAIN and SPINAL CORD, often used to indicate an infectious process, but also applicable to a variety of autoimmune and toxic-metabolic conditions. There is significant overlap regarding the usage of this term and ENCEPHALITIS in the literature. (Experimental Factor Ontology, EFO_0001423)
Set type: disease
Association: gene-disease associations from automated text-mining of biomedical literature
Measurement: association by text-mining

Genes (1936):
MOG, MBP, CD4, IFNG, IL17A, IL10, FOXP3, CD8A, IL6, IL1B, IL4, TNF, IL2, TGFB1, ITGAM, TBX21, CSF2, PTPRC, IFNB1, ITGAX, CD86, AIF1, CD28, CCL2, CD80,
IL22, CD40, IL17F, CCRL2, CCR6, TLR4, STAT3, IL13, GFAP, IL1A, CXCL10, PLP1, SELL, IL5, CCL5, CCR2, CX3CR1, CD19, TLR2, IL23R, CXCR3, ICAM1, BDNF, AOC3, STAT1,
CCL3, IL18, RORC, CD69, CD44, RAG1, VCAM1, CTLA4, IDO1, FCGR3A, CCR7, FCGR3B, AHR, CD40LG, GATA3, CNP, IL23A, MYD88, CCL20, CD276, GAPDH, AKT1, OLIG2, ICOS, ACTB,
IRF4, CASP1, TLR9, CD1D, ITGAE, IL9, IFNA1, CCR5, IL7R, NFKB1, ALB, IL1R1, APP, CXCL1, CXCL8, TLR3, ARG1, MAG, FCGR2B, IL17RA, GZMB, PRF1, IL7, CD68, TREM2,
IDO2, IL15, CCL4, FASLG, TLR7, MTOR, MMP9, ENTPD1, CXCR5, TNFSF13B, CLDN5, LGI1, CD274, NGF, TNFRSF18, RBFOX3, IL33, TMEM119, STAT5A, MRC1, STAT5B, NT5E, CXCL12, LINGO1, CNTF,
CXCL13, S1PR1, STAT6, CXCL9, PXDNL, AMPH, PXDN, NLRP3, IL2RA, TNFRSF1A, IL12RB2, CX3CL1, TNFRSF4, CD27, IL27RA, PPARG, FCGR2A, SOCS3, OCLN, CASP3, CNTNAP2, CCL19, PIK3CG, HMOX1, PIK3CD,
TRAF6, STAT4, GAD2, BATF, PIK3CB, CXCR4, NFKBIA, CCL21, APOE, ITGA4, JUN, CSF1, PTGS2, BIN1, CD5, PIK3CA, THY1, CLEC7A, IFNAR1, NOS2, INS, RAG2, CSF1R, LCK, CSF3,
MAPK3, IL12RB1, BCL2, NEFL, RBP3, SOCS1, ACKR2, CREB1, HLA-DRB1, IL27, IL2RB, CD83, HIF1A, PNMA2, TNFSF4, OLIG1, LOC102723996, IRF3, CD200R1, IL3, HAVCR2, DPYSL5, GDNF, DPP10, IL21R,
CD200, IRF8, CXCR2, FGF2, TJP1, LAG3, CCR1, SNCA, EOMES, ITGAL, SLC1A2, LY75, LY75-CD302, SIRT1, SOD1, ACE2, ZAP70, CXCL2, H2BC21, IL6R, S1PR5, SELP, CCL22, FN1, PECAM1,
NFE2L2, IRAK1, CXCL11, SPI1, DPP6, PRDM1, CYBB, IL10RA, MAF, RANGRF, IGF1, CRP, REL, ICOSLG, LTA, TYROBP, KCNA3, P2RY12, SRC, S1PR3, PDCD1LG2, CCL11, JAK2, LGALS3, SELPLG,
LIF, HMGB1, NRP1, JAK1, TSPO, SELE, IRF1, SPP1, BCL6, LGALS9, S100B, POLR1D, IRF7, AIM2, IL17RC, SLC1A3, SYK, CD38, ITGB2, FOS, CCR9, NOD2, NES, PDGFRA, C3,
NCAM1, LGALS9B, PDCD1, LGALS9C, GSDMD, HPRT1, TYK2, IL4R, NFASC, CD74, TLR1, MPO, TNFRSF9, CXCR6, CD163, SCARB2, RHOA, SDC1, CD209, CISH, CCL17, IKBKB, CCR3, HLA-E, EGF,
NTF3, RELB, CD3E, SCARB1, MERTK, ERVW-1, TLR5, CYCS, ANXA5, MMP3, BTLA, FCGR1A, IL25, CD47, LTB, CASP8, KLRB1, SIRPA, TNFRSF1B, GALC, PIK3C3, MADCAM1, ELAVL4, KLRK1, CD36,
S1PR2, CTSS, IFNGR1, RELA, RTN4R, NLRP1, LEP, KLRG1, TH, FAS, TLR8, LTBR, TNFRSF13C, SMAD3, TNFRSF25, NFATC2, GSK3B, NFATC1, CTNNB1, ESR2, FOXO1, CXCL5, CHUK, TGFB3, CD24,
NLRC4, RGMA, PPARA, TFRC, ESR1, TNFSF11, CD34, HSPA4, SPN, C5AR1, GPR17, TIMP1, CR2, OMG, VAV1, CD52, S1PR4, SGK1, PPARD, DLG4, SMAD2, HCAR2, CCL1, CNTNAP1, HDAC9,
IGLON5, SIGLEC1, NFKBIZ, CCL7, VIP, CCR8, CLDN11, ID2, C3AR1, BCL2L1, TRAF3, GJC2, TSLP, CD226, TP53, SEMA4A, P2RX4, FGF7, TRPV1, IRF5, NEFH, BCR, HGF, TNFRSF10A, ENG,
LCN2, TIGIT, NELFCD, SEMA4D, LAMP1, TTC4, ARG2, CST7, IFIH1, POMC, IL17C, PTGER4, PSEN1, TNFRSF14, HTT, MYC, CDH5, HSPD1, NR4A1, IL34, IL26, AGT, ALCAM, BACE1, IL1RN,
ADORA2A, PTPN11, AIRE, FYN, NCR1, MAVS, PRKACG, GPR183, PRKACA, SEMA3A, PRKACB, TBK1, CD6, MMP2, SPHK1, ADAM17, TNFSF15, CXCL16, MAPK8, FFAR2, LILRB4, NOD1, FLT3LG, BAX, FGF9,
FGF20, ITGB1, PYCARD, FGF10, CD2, ITGA2, RIPK1, FGF17, NTRK2, IL17B, JAK3, B2M, RORA, KEAP1, FGF22, PANX1, FGF16, FGF6, TIMD4, FGF18, KCNJ10, FGF5, NCF1, FGF4, FGF3,
CD70, AXL, LCP2, FGF8, GPR65, SOX1, CD9, NINJ1, PSMB8, P2RX7, EPO, HSP90AB1, MIF, HSP90AA1, SHPK, NFAT5, NR4A2, CIITA, IL17RE, MAP2, HBEGF, PTEN, IRAK4, SLC2A1, BECN1,
BCL2L11, CTSB, CNR1, GJB6, KLRC1, H3-4, H3C12, SYN1, H3C13, MAPT, CD1C, TLR6, CH25H, MPPE1, GPX7, H3-5, KLRD1, CD247, KCNN4, ETS1, PELI1, CD46, GPX2, GPX3, GPX8,
IL2RG, ARRB2, ARRB1, RUNX1, H3-3B, CALM3, FGF13, TDO2, IL18R1, ACHE, ERVFRD-1, GPX5, BTK, GPX6, STAT2, ERV3-1, TGFB2, IL11, ACE, MOBP, TNFAIP6, FAAH, MMP12, ACKR4, TNFSF10,
TRPM4, CALML4, PLCG1, JAG1, TNFRSF13B, CALML3, CALML6, GJA1, CGAS, CALML5, EIF2AK2, KIT, PLAT, NQO1, NFIL3, ATG5, ARID5A, IL33R, PVR, INPP5D, CCL8, LYN, SCN8A, GAP43, PPARGC1A,
GJB1, EGR2, DNAH8, FCER1G, STIM2, CLDN3, GRM1, NEK7, SPHK2, NGFR, PLA2G4A, DHODH, C4A, REG3G, SLAMF1, ICAM2, GRIN2B, TAC1, CLDN1, TAB2, MALT1, BTN2A2, CD81, FOXO3, XCR1,
CYP27B1, MYH14, TNFSF9, GZMA, HLA-G, CXCR1, MGLL, STIM1, IL1RAP, TARDBP, ITIH4, CD63, CD5L, MYRF, IKBKE, TNFAIP3, DCX, CDR2, KCNA1, IL17D, RTN4, NOTCH1, BTN1A1, PRKCQ, SALL1,
PADI2, BCL10, ALDH1L1, C1QA, TNFSF18, TCF7, IFNA2, IL15RA, CARD9, XPR1, CCL25, POTEF, TNFSF12, EGFR, AGER, BATF3, CHAT, FCGRT, SOX10, CD207, TGFBR2, IKBKG, ACKR3, KDM6B, F11R,
RETNLB, IFNAR2, NLRP12, IL17RB, CD22, LOX, CLDN7, DICER1, GPT, DNTT, EIF2AK3, KLHL11, CNTN2, ACKR1, HEPACAM, ABCA1, ELANE, IKZF2, GPR34, BACH2, NR3C1, TRAF5, FURIN, ZC3H12A, HLA-A,
GRIA1, VTCN1, MAPK1, OSM, CCR10, GPER1, NLRP6, RIPK2, CARD11, HMGCR, GLUL, LRP1, FABP5, XBP1, PF4, CASP9, AICDA, EP300, TIRAP, SYP, CD55, ERMAP, GPR55, GAS6, PRTN3,
CHI3L1, CSPG4, NTRK1, XCL1, GRM5, MAP3K7, TGFA, HDAC1, IRF9, IL10RB, FADD, P2RY6, P2RY13, CLEC4A, ICAM3, KNG1, CTRL, MAOB, NFKB2, SEMA7A, CLEC9A, CD33, CYP1A1, AREG, BSG,
LYVE1, ZIC4, BTNL9, OPALIN, TRADD, MAPK14, BST2, GRIN1, TYRO3, RIPK3, PKM, DPYSL2, NOS3, EIF2AK4, NKX2-2, HSPA5, VIPR2, CLEC4E, CDC42, PINK1, SHH, TMPRSS2, DUSP1, F3, NTF4,
MX1, ATF3, RANBP2, IL37, SOCS2, GPHN, RPS6KB1, BTNL3, ITK, CLEC4C, SMAD7, ATG16L1, CAMP, EDN1, RPTOR, TRPA1, BTNL8, ISG15, ADAM10, VWF, BHLHE40, PPIA, TXN, TSC22D3, IL22RA1,
PSMB9, ANXA1, PTPRZ1, CLEC6A, LDLR, POU4F1, CD58, GRIN2A, ADRB2, KITLG, KCNA2, LY96, KLF2, PPBP, CTSD, RC3H1, PTPN22, TNFSF8, NLRX1, CAV1, PDGFRB, LILRB2, SMPD1, PLG, CD1B,
BTN3A3, BCAN, CCL24, GLB1, OLFML3, CEBPB, TGFBR1, GSR, PVALB, IL16, IFIT3, C4B, ADCYAP1, CNTN1, PDE7A, CRH, DNER, ANPEP, BTN3A1, CTSG, RUNX3, IFNA17, IL9R, IKZF1, FFAR3,
GLRA1, IL22RA2, CTSL, REN, SIRT2, SLAMF6, CD93, ELAVL2, PTGES, ADIPOQ, HES5, THBS1, CTNNA1, TREM1, BTN2A1, LRRC32, NOS1, IRAK3, ADA, IFIT1, PSMB10, BTN3A2, EPRS1, CADM1, MLKL,
IL21, SOX2, TG, TNFRSF10B, VIPR1, THBD, RBPJ, IFNGR2, IKZF4, MAP3K5, PRKN, NPY, HRH2, CKB, LAT, TNFRSF12A, CD59, KLF4, ACAN, AFDN, HDC, MMP8, VEGFC, SIGIRR, ABHD6,
CMKLR1, CMA1, VTN, LTF, NCR2, DLL4, PLXNB1, ELAVL1, ZFP36, TRAF3IP2, PARK7, CKM, KDR, HRH1, P2RX1, HLA-DRB5, CKMT1B, EGR1, LTB4R, STK17B, HLA-DQB1, RICTOR, CD160, CDK5, IFIT2,
HLA-DQA1, PLCG2, DPP4, PDE4A, ANGPT1, CKMT2, MMP1, CHIT1, CFLAR, GRK2, HRH4, IGBP1, IFNA4, PARP1, NRG1, IL1R2, DROSHA, NEFM, CPT1A, ITPR1, FGL2, CD72, IRGM, MAP3K8, DRD2,
CDH1, ALDH1A2, ATG7, VSIR, IL24, TXNIP, NTN1, FPR2, CCL27, NEO1, SOD2, MAPK11, GAD1, XIAP, PLXNB2, MCAM, GCG, CALR, LOC102723407, HDAC3, IKZF3, ACOD1, ERN1, HDAC2, RABIF,
EBI3, TJP2, TIPE2, HP, MAOA, IL13RA1, USP18, GPR174, ZBTB16, IL3RA, PRNP, HRH3, LEPR, PLA2G2A, IL6ST, SQSTM1, MARCO, SMAD4, RCVRN, TPO, TAB3, NCR3, NECTIN2, SCN2A, HLX,
NFKBID, ULK1, PADI4, CXCL3, CHIA, CD1E, CEBPD, TBXT, SARM1, MAFG, ELAVL3, DES, DHX58, FABP7, SERPINE1, SAG, NTAN1, MMP14, C1QB, CAMK4, MUSK, HLA-B, ZBTB46, XDH, SEMA3F,
MSR1, CNR2, P2RY2, SCN10A, GRB2, CREM, NRROS, TNFSF14, NR1D1, CCK, MBL2, ENO1, PDGFA, HSP90B1, ENO2, IFNA5, MEFV, ATF6, GFI1, CCL13, BMP4, PENK, SYN2, IFNA10, CD79A,
GJC3, TEK, PPIF, PLEK, RHEB, PDPN, IL19, CSF2RA, TIMP2, IFNA6, FLT3, IFNA8, MME, SYN3, MAP2K1, B4GALT6, IFNA14, MAPK12, GHRL, IFNA7, C5, ESAM, IFNA13, HCRT, KAT2B,
EZH2, PRL, TNFRSF19, IFNA16, CEACAM1, CANX, ADAM22, G6PC2, IFNA21, APOA1, IL18BP, LDHA, DNMT1, NOG, MFGE8, ZBTB7B, GPNMB, MROH2B, HSPB3, UCP2, SLC7A5, MSN, NCF2, CFL1, SLC17A7,
INSR, PTPN6, MMP13, BCHE, IRAK2, SIRT3, AHRR, PLXNA1, CYBA, F2R, PTGER3, TLR10, CRYAB, OLR1, RORB, NOX1, KCNN3, CEBPA, ANXA8, ARNT, CD1A, SERPING1, CYP24A1, FUT4, TRAF1,
CCND1, SDCBP, MMP7, PRKCA, DLL1, AGFG1, ORAI1, CD84, HK2, SATB1, NR1H4, CERS6, KMO, GRN, IGF1R, FUS, PMEL, FTH1, NLRP10, ATF4, GPI, DNM1L, TJP3, MAP1B, NAPEPLD,
LRRK2, NLRC3, CSF2RB, MMEL1, GRM4, SIRT6, C9orf72, EZR, NR1I2, GPX4, KDM6A, CLU, GPR18, BLNK, PELI3, PLEK2, B3GAT1, FLT1, ID3, MAPK13, CERS2, ERBB2, KAT2A, TREML2, P2RX2,
ANXA2, MARCHF1, RNASEL, SLC6A3, PDK1, BCAS1, SLC1A5, CLDN12, LPAR1, NRCAM, CYP7B1, CD48, MYB, KCNA6, LIFR, NOTCH2, PPIG, NOX4, BCL11B, ITGA2B, GPBAR1, LAMP2, VEGFB, TSG101, TCHH,
RDX, CALB1, NAALADL1, AGRN, GCLC, PGK1, DDIT3, SH2D1A, SLC7A11, ABCG1, RHO, CYP1B1, KLK6, BLVRA, TCF3, PLAUR, TNFRSF17, SREBF1, SLC16A1, H2AC20, CD244, TRIM21, HSPE1, LEF1, H2AC18,
LGALS1, ANK1, MCL1, ASIC1, GBP2, IL17RD, P2RX3, TOB1, AGTR1, TET2, RGS1, BCL3, PCNA, IFI16, GRIA2, GRAP2, CYLD, NR0B2, SERPINA5, MAFB, CD300LF, HPX, SPTBN4, NCOR1, BIRC2,
MECP2, TMSB4X, CBL, CASP5, CFL2, FOSL2, PLXNA4, MT1E, ALOX15, LMNB1, TRPV4, ELN, IFI30, IFITM3, CTSZ, RARRES2, IL13RA2, PF4V1, TRAF2, GPR35, DUOX1, PSEN2, P2RY11, PDCD4, STUB1,
ITGAV, PROCR, WNT3A, HSPA8, HNRNPA1, NCF4, ENTPD2, SH2D3C, CR1, SH2D3A, MICB, TAB1, LGALS4, TOR1A, MGAT5, GPR84, UCHL1, IL11RA, NECTIN1, CCN2, SLCO6A1, SLC3A2, NOTCH3, IL36R, DEFB4A,
ITPR3, RAC2, CCL26, SEMA6A, PTPN2, SDCBP2, RGCC, ORAI2, CCL23, ENPP2, NAMPT, VDAC1, GOT2, HLA-C, CREBBP, IGF2, IFNL1, PPAN-P2RY11, TANK, CDKN1B, MFSD2A, FOXP2, DDX53, SRY, MC5R,
GAL, TNFRSF6B, OAS2, SCN1A, STK11, MAP4K1, CD300A, TFEB, GPR15, NLRC5, HGFAC, S100A9, TPH1, IRS1, HLA-DRA, ALOX5, TNFRSF11B, ITGA1, ITGB7, TCF4, C1S, KYNU, PTPRS, IL31, EIF4E,
BMP2, SPARC, NFE2, PLA2G10, CDH17, CCL18, MAP1A, CAST, SREBF2, ID4, OAS1, S100A10, CD3G, CYP17A1, RUNX2, PELI2, GSDMA, CLEC1B, CYSLTR1, CDH2, EPOR, CYP27A1, TNFRSF21, PTGER1, CLEC4D,
LGALS8, RETN, SNAP25, PLVAP, ANGPT2, HDAC6, CAMK2A, GFPT1, IL38, ROCK2, RARA, HSPA1B, WNT5A, AVP, IL18RAP, PLAU, HLA-DMA, CTRB2, CLEC16A, HAAO, MAP1LC3B, GC, SPIB, CTRB1, KCND2,
CLEC10A, FGF1, SLC6A13, HSPB1, SAA1, ASCL1, GPT2, CIDEB, SOCS5, EGR3, TNFRSF8, RC3H2, P2RY4, RSAD2, UNC93B1, NAAA, SERPINA3, SP1, BIRC5, SERPINA1, TET1, PTGDR2, PRKCG, SPTAN1, EIF2S1,
ADGRE2, EARS2, TNFSF13, NMNAT2, H4C6, UBASH3A, KLRC2, PRKCB, PFKFB3, LILRB1, SOX9, TRPM2, TK2, FLT4, ERMN, PIEZO1, TFAM, SPTLC1, C1R, AKT2, SLC30A10, TRPV2, OXT, MAP2K3, CDKN1A,
CSF3R, IMMT, TLN1, C9, PTN, EFNB3, CFH, HAVCR1, H4C7, MYOM2, PRSS57, SST, RTN4RL1, IRF2, RAPGEF3, DUSP5, TUBB, DUSP22, PDGFB, POU5F1, PRDX1, TTR, TICAM1, TSC2, DNASE1,
MAPK9, P2RY14, TRAF4, MET, GPR32, SDHC, TGM2, SLC26A3, IFNL2, AADAT, MREG, TBL1X, STAB1, FOLR2, CFB, CD3D, PTK2, NCAN, SPNS2, FABP4, FPR1, GLI1, ITGB3, DUOX2, RTN4RL2,
RPS6KA1, DAGLA, CTF1, SPTLC3, H2AC1, FGFR1, CDK2, DIABLO, CLN5, EHD2, IDE, A2M, SEMA3B, NKX6-2, CTSK, PTGS1, LY86, SEMA6D, GLS, PTX3, GOLPH3, ROCK1, ASPRV1, PAX5, RELN,
SPTLC2, DNAJB1, GPR132, SAA2, SLC2A4, ATP7A, DCN, HSPB2, TYRP1, SLAMF9, RPS6KB2, TIMP3, ADAM23, GNAQ, JAG2, PTK2B, STING1, LRP2, ENTPD8, F2, RASGRP2, ACACA, IL32, MT2A, ADAM28,
ALDH7A1, LMNA, PTS, PRAF2, NPC1, PPP1R3A, SHC1, GSN, AGO2, MAP4K2, NR4A3, CXCL6, SMPD2, GPR68, SUCNR1, KRT76, CEACAM8, SLC30A8, SLC16A3, FYB1, FEZF2, NEUROD1, GRIN2C, MDK, HSPG2,
DGCR8, WAS, ODC1, HTR1A, ATP2B2, RASA1, PROS1, SERPINA6, CD8B, CP, CTSC, CD82, GUSB, ABCC8, ADGRG1, TRAT1, NAIP, TBP, C1QC, MAPKAPK2, IFNK, RAB27A, ESRRA, PAX6, CLDN2,
CLDN4, ZUP1, NFATC3, GRM2, TPPP, JAM2, CD180, CCN3, SAMHD1, DAG1, PYY, KCNA4, GRIA4, IL36RN, MC3R, HDAC11, CASP7, CLEC12A, MEGF10, FOSB, MFN2, RARS1, GSK3A, PIAS3, CRYZ,
CNTFR, HMOX2, PTAFR, SOX13, ADAR, SLC2A3, KCNC1, SOD3, CLEC4M, BMP7, PMP2, IAPP, TOX, P2RX5, GRIA3, JAM3, CSK, IZUMO1R, CLEC4G, XPO5, FBXO8, MEF2A, DNMT3A, GZMK, TET3,
CBLB, ACLY, ACSS2, SGPL1, FOXP1, UBASH3B, EHD3, YWHAQ, HDAC4, UBE2N, DLAT, ATG12, DDT, GNLY, IDH1, ZRANB1, MAP2K6, VCL, IFNE, IL4I1, ENTPD3, APAF1, EPHA4, GABARAP, NRXN3,
SLC11A2, ITGA5, C5AR2, ASPA, LPCAT3, CHRNA9, LPAR2, NFIA, PLXNC1, CYP19A1, ENTPD7, NEUROG2, DUSP12, CASP6, CYP1A2, NLRP4, NKG7, EFNB2, PRMT5, TACR1, FCMR, PDIA3, HNF4A, OPRM1, UGT8,
PSMD5, RB1CC1, ABHD12, PROM1, SKAP2, SOX6, DOCK1, FFAR4, ADCYAP1R1, RBPMS, APOB, PIGR, EIF4EBP1, TLN2, IGSF11, TRPM8, SIRT4, QPRT, GRID2, TMC6, S100A4, CA2, MARVELD2, MAP2K4, SLC30A3,
MMP10, NLRP7, TSHR, RAB5A, KYAT1, ABCB1, HOPX, SLC16A4, PNMA1, STX1A, CAMKK2, EPAS1, PRKCD, OCM, DOCK2, P2RX6, S100A7, CD79B, ADGRB1, TAPBP, BCL2A1, CYP2R1, CASP2, GLS2, ASIC2,
GATA1, PLA2G2D, NLRP2, PLP2, CHGA, DDC, KAT5, ATM, ARC, MX2, OAS3, RAPGEF4, UTY, JCHAIN, BDKRB1, SIGMAR1, PER2, GABARAPL2, HSH2D, LRCH1, SLC22A17, PYDC1, LGMN, MICA, ANO2,
SDF4, SCIN, COL1A1, CSN3, SRGN, PROK2, MS4A1, YY1, MEF2C, NANOG, KCNK13, PTGDS, JUND, TMEM201, TRPM7, SCN9A, PRX, DSG3, JUNB, SLC12A2, CTAG1B, TNFRSF10C, GYPA, PNMA3, SMPD3,
LY9, RASGRP1, POU2AF1, LPAR6, CDCP1, CUL3, PLXND1, CFP, RCOR1, VIM, NTS, ITGAD, NRXN1, SLC6A1, CRLF2, GJD2, TGM6, SIGLEC9, MUC1, PFN1, BGN, H2BC15, MAP3K12, PIAS1, HCST,
SCN2B, AR, PRDX6, HAPLN2, IDH2, ABL1, G6PD, MYH6, SDHB, SNCB, CCL15, DDX3Y, SLC2A5, SLC6A11, GNA12, JMJD6, RPS6KA3, ARF6, SDC4, SLC6A4, KLK1, BST1, PTGES2, RAB11A, ACP5,
NEDD4, FASN, CLEC5A, ADGRE5, PCSK7, COMT, CASP4, OGA, ALPI, ERAP1, LRTOMT, TNFRSF10D, MST1R, FLOT1, IL5RA, ALPL, GYPC, LAIR1, NFKBIB, AIP, GPR83, UGCG, ADK, BGLAP, SOX4,
MAPK7, RARG, ICAM5, SCN5A, REG3A, OR3A3, ACAT1, KL, CTBP1, HDAC7, CYP46A1, GRM3, ADAMTS3, P2RY10, KCNK3, GP1BA, RXRA, APOD, MANF, HLA-DPB1, RYR1, DEFB4B, SIRT7, UCP1, CAPN2,
SYT1, MAP1S, PGAM5, IFITM1, LRRC8A, GCLM, RBMY1A1, UNC13D, AIMP1, FGF21, CYP3A4, H6PD, SCT, NRK, PRDX2, TNIP1, AMBP, HCLS1, NRXN2, NCOR2, APCS, FFAR1, PTPN1, ATG13, SOCS7,
ADM, VCAN, CTSE, DRD1, ABCG2, PLA2G4C, CORO1A, CBFB, SOCS4, FUT7, MFSD2B, MAP3K2, NTRK3, STAB2, SLC18A2, OPTN, CALCOCO2, OTUD7B, NTSR1, FKBP1A, JARID2, SLC12A5, SLC18A3, DOCK8, EPCAM,
NOX3, AKT3, MAP3K14, FOXN1, SOX5, IFNLR1, SLC1A1, MB, NCOA1, COPS5, SIRPB1
